HMBOX1 (homeobox containing 1)
Homo sapiens, ChEA3 tissue library, skin

Content: genes co-expressed with the factor in samples of this tissue

Co-expressed genes (300):
RALGAPA1, ZBTB37, SMG1, KMT2C, AKAP9, BLTP1, HERC1, BRWD1, VPS13A, SPG11, AKAP13, BRAF, LRBA, MON2, ASH1L, CLASP2, B4GALNT2, TAOK1, TIGD1, SMG1P1, NOTCH2NLA, NIPBL, UBN2, NR2C2, UTRN,
GOLGA2P5, SMG1P3, VPS13C, SYNE2, ZC3H6, VPS13D, MGA, USP24, ZNF736, BIRC6, FRYL, TARBP1, PCM1, MACF1, ANKRD36, RNF169, NFAT5, TET2, MYO9A, ARHGEF12, ANKRD17, KANSL1L, ATM, BAZ2B, AC026348.1,
DENND4C, NAIP, GRK3, ZNF460, WDFY3, ENOSF1, TEX9, HECTD4, RALGAPA2, KMT2A, MYCBP2, LNPEP, ANKHD1, SYNE1, AGO3, DMXL1, ITPR2, RP11-1023L17.1, USF3, CEP350, NKTR, ALMS1, PPP4R3B, CFLAR, SETX,
ALPK1, HELZ, ELK4, KDM7A, CHD2, SSH2, CLMN, ARIH1, NPIPB4, DDX17, RBM33, SOS2, NBPF19, REL, ATP13A4, NF1, KIF13B, USP34, BTAF1, ATXN7, DISC1, CHD6, CHD9, THADA, MKLN1,
CCSER1, NCOR1, ZNF638, BCL2, PPP1R12B, GAB1, RELCH, UBR5, SESN3, SMAD2, RP11-274B21.1, BCAS3, DYRK1A, ANK3, ELMO1, SMCHD1, KDM3A, PHF3, MEGF11, PARP8, ASXL2, ADGB, ARHGAP5, ZNF264, MED13,
RICTOR, NFATC2, RABGAP1L, SPTBN1, ELF2, DMD, DENND11, ARHGAP32, MAML3, AHR, ERVW-1, RP11-108M11.3, ZBED6, CRYBG3, WDR7, VPS53, LRRC37A4P, LDLRAD4, DIP2B, PRKCH, NSD3, ANKRD12, ZNF782, RAPGEF5, CNOT6L,
RNPC3, SFMBT2, SPAG9, AP000769.1, IGFL4, STARD9, GIGYF2, LYST, UNC80, IL16, SON, KAT6A, TSHZ2, MPV17L, ZNF704, ITGA9, SENP6, ARID1B, GAS7, MAP3K2, ZKSCAN1, AC024560.3, ZEB2, MDM4, PRR14L,
SMC5, PLD1, PIK3C3, HLA-DQA1, METTL21AP1, NR3C2, MTUS1, MBNL3, AC104058.1, ABCA10, PBRM1, TNRC6B, MED13L, BPTF, CEP192, BMS1P1, ANKRD50, RESF1, SCAF11, CLASP1, PDSS1P1, TOGARAM1, CFAP44, DOCK4, ZNF91,
FRMD4B, ZZEF1, ABCA9, MYSM1, TAS2R30, ABCA6, RPL13AP17, PGAP1, BRD10, TRPM7, ARFGEF2, ACAP2, RC3H2, ZNF75BP, KATNAL2, STK33, PCNX1, ATG2B, KIAA0825, TUT4, JAK2, CCDC125, HIPK3, DMTF1, TMEM14EP,
BOD1L1, ATAD2B, ITPR1, PRRC2C, ZNF280D, FBXO25, PHF14, HECTD1, RC3H1, CCDC39, RP11-124L9.2, AHNAK, YES1P1, SMG1P5, PLCG2, DNHD1, EPC1, MARF1, WDFY2, AC007875.2, TBC1D8, ZNF493, SYNRG, ZNF292, ULK4,
FAM185A, DYNC2H1, ZBTB20, POLR1HASP, ZNF621, ERBB3, ZNF562, CARINH, HUWE1, CCDC30, CYB5R4, GAPVD1, NBPF10, FGD4, HMCN1, PLEKHA5, RFX3, RP11-484L7.2, KDM5A, SMG1P2, PNRC1, PFN1P2, MSI2, MYORG, TMEM161B,
MBNL1, DICER1, JMJD1C, GSAP, CENPC, PRSS48, RELL1, PTPN3, ZC3H12C, ATP11B, ZNF670-ZNF695, CDON, AVL9, RIC1, AFF4, SNX13, MRTFB, RBM5, TRIM33, LRCH3, ITSN2, PEX1, TPR, DOP1A, FARP2
